Structure: inferior colliculus (part 1 of 3)
Species: Mus musculus
Database: Alliance of Genome Resources curated wild-type expression
Identifier: EMAPA:32870
Parent terms: part of corpora quadrigemina
Aspect: anatomical structure

Genes expressed here (1511):
- Pole4: (TS22, RNA in situ) PMID:14681479
- Etv6: (TS22, RNA in situ) PMID:14681479
- Wnt7b: (TS23, RNA in situ) PMID:21267068; (TS22, RNA in situ) PMID:14681479; 1 more
- Aif1: (TS28, immunohistochemistry) PMID:21085684
- Mtpn: (TS22, RNA in situ) PMID:14681479
- Npy: (TS22, RNA in situ) PMID:37298722; (TS26, RNA in situ) PMID:37298722; 1 more
- Aldh3a2: (TS22, RNA in situ) PMID:14681479
- Wdr45: (TS28, western) PMID:34799629
- Bicral: (TS22, RNA in situ) PMID:14681479
- Atp5mf: (TS22, RNA in situ) PMID:14681479
- Fars2: (TS22, RNA in situ) PMID:14681479
- Ak3: (TS22, RNA in situ) PMID:14681479
- Bckdha (branched chain ketoacid dehydrogenase E1, alpha polypeptide): (TS22, RNA in situ) PMID:14681479
- Rara: (TS22, RNA in situ) PMID:14681479
- Islr2 (immunoglobulin superfamily containing leucine-rich repeat 2): (TS22, RNA in situ) PMID:14681479
- Cdk14 (cyclin dependent kinase 14): (TS22, RNA in situ) PMID:14681479
- Nrgn (neurogranin): (TS28, RNA in situ) PMID:20693275; (TS27, RNA in situ) PMID:20693275; 1 more
- Sfn: (TS22, RNA in situ) PMID:14681479
- Dpysl3: (TS22, RNA in situ) PMID:14681479
- Mthfd1: (TS22, RNA in situ) PMID:14681479; (TS23, RNA in situ) PMID:21267068
- Hap1: (TS22, RNA in situ) PMID:14681479
- Abcg1 (ATP binding cassette subfamily G member 1): (TS22, RNA in situ) PMID:14681479
- Dgkg: (TS22, RNA in situ) PMID:14681479
- Dlg4: (TS28, western) PMID:34799629
- Mapk10: (TS23, RNA in situ) PMID:21267068
- Hlf: (TS22, RNA in situ) PMID:14681479
- Pla2g7: (TS22, RNA in situ) PMID:14681479
- Adcy9: (TS22, RNA in situ) PMID:14681479; (TS28, RNA in situ) PMID:16615126
- Rcan1: (TS28, RNA in situ) PMID:11231093; (TS22, RNA in situ) PMID:14681479
- Pgk1: (TS22, RNA in situ) PMID:14681479
- Cul5: (TS22, knock-in reporter) PMID:30269386; (TS27, knock-in reporter) PMID:30269386; 3 more
- Chrm4: (TS22, RNA in situ) PMID:14681479
- Hnf1b: (TS22, RNA in situ) PMID:14681479
- Plod1: (TS22, RNA in situ) PMID:14681479
- Elovl2: (TS22, RNA in situ) PMID:14681479
- G6pc3: (TS22, RNA in situ) PMID:14681479
- Zbtb18: (TS22, RNA in situ) PMID:14681479
- Aco2: (TS22, RNA in situ) PMID:14681479
- Flot1: (TS22, RNA in situ) PMID:14681479
- Crebzf: (TS23, RNA in situ) PMID:21267068; (TS22, RNA in situ) PMID:14681479
- Gclc: (TS22, RNA in situ) PMID:14681479
- Neurog3: (TS23, RNA in situ) PMID:21267068; (TS22, RNA in situ) PMID:14681479
- Slc19a1 (solute carrier family 19 (folate transporter), member 1): (TS22, RNA in situ) PMID:14681479
- Pmel: (TS22, RNA in situ) PMID:14681479
- Cxcl12: (TS22, RNA in situ) PMID:14681479
- Sox11: (TS22, RNA in situ) PMID:14681479; (TS24, RNA in situ) PMID:9632656; 1 more
- Pafah1b2: (TS22, RNA in situ) PMID:14681479; (TS22, RNA in situ) PMID:22522921
- Pip4k2c: (TS28, RNA in situ) PMID:15018809
- Cxxc4: (TS23, RNA in situ) PMID:21267068
- Uncx: (TS22, RNA in situ) PMID:14681479
- Gas5: (TS22, RNA in situ) PMID:14681479
- Nkx2-1: (TS22, RNA in situ) PMID:14681479
- St3gal4: (TS22, RNA in situ) PMID:14681479
- Rdh5 (retinol dehydrogenase 5): (TS22, RNA in situ) PMID:14681479
- Cnih2: (TS22, RNA in situ) PMID:14681479
- Acsl5: (TS22, RNA in situ) PMID:14681479
- Smarca1 (SNF2 related chromatin remodeling ATPase 1): (TS28, RNA in situ) PMID:11359880
- Gata1: (TS22, RNA in situ) PMID:14681479
- Atp5pb: (TS22, RNA in situ) PMID:14681479
- Map3k12: (TS22, RNA in situ) PMID:14681479
- Six3 (sine oculis-related homeobox 3): (TS27, RNA in situ) PMID:15973738; (TS23, RNA in situ) PMID:37298722
- Slc6a1: (TS22, RNA in situ) PMID:14681479; (TS22, RNA in situ) PMID:17953485
- Pde9a: (TS22, RNA in situ) PMID:14681479
- Ebf3: (TS23, RNA in situ) PMID:37298722
- Arf1: (TS28, western) PMID:38227057
- Slc39a1: (TS22, RNA in situ) PMID:14681479
- Pgm2l1: (TS22, RNA in situ) PMID:14681479
- Cyp4f13 (cytochrome P450, family 4, subfamily f, polypeptide 13): (TS22, RNA in situ) PMID:14681479
- Itga3: (TS22, RNA in situ) PMID:14681479
- Thra: (TS22, RNA in situ) PMID:14681479
- Hecw1: (TS22, RNA in situ) PMID:14681479
- Ppa1 (pyrophosphatase (inorganic) 1): (TS22, RNA in situ) PMID:14681479
- Ahcyl1: (TS22, RNA in situ) PMID:14681479
- Cdca7l: (TS23, RNA in situ) PMID:21267068
- Kcnip3: (TS28, RNA in situ) PMID:16112838; (TS28, RT-PCR) PMID:16112838
- Aatf: (TS22, RNA in situ) PMID:14681479
- Acsl3: (TS22, RNA in situ) PMID:14681479
- Pnpo: (TS22, RNA in situ) PMID:14681479
- Aldoc: (TS22, RNA in situ) PMID:14681479
- Camk2g: (TS22, RNA in situ) PMID:14681479
- Ccnl2: (TS22, RNA in situ) PMID:14681479
- Polr3f (polymerase (RNA) III (DNA directed) polypeptide F): (TS22, RNA in situ) PMID:14681479
- Bco1: (TS22, RNA in situ) PMID:14681479
- Dnmt1: (TS22, RNA in situ) PMID:14681479
- Nfat5: (TS23, RNA in situ) PMID:21267068
- Adar (adenosine deaminase, RNA-specific): (TS22, RNA in situ) PMID:14681479
- Dusp16: (TS22, RNA in situ) PMID:14681479
- Npepps: (TS22, RNA in situ) PMID:14681479
- Foxp2: (TS23, RNA in situ) PMID:37298722; (TS28, immunohistochemistry) PMID:28453519; 3 more
- Pkia: (TS22, RNA in situ) PMID:14681479
- Adss2: (TS22, RNA in situ) PMID:14681479
- Supt16: (TS22, RNA in situ) PMID:14681479
- Nampt: (TS22, RNA in situ) PMID:14681479
- Mir382: (TS23, RNA in situ) PMID:21267068
- Hoxd11 (homeobox D11): (TS22, RNA in situ) PMID:14681479
- Wnt4: (TS22, RNA in situ) PMID:14681479; (TS23, RNA in situ) PMID:21267068
- Pfkp: (TS22, RNA in situ) PMID:14681479
- Sucla2: (TS22, RNA in situ) PMID:14681479
- Igf2 (insulin-like growth factor 2): (TS22, RNA in situ) PMID:14681479
- Cnih3: (TS22, RNA in situ) PMID:14681479
- Ephb1: (TS23, RNA in situ) PMID:7609620
- Map3k2: (TS22, RNA in situ) PMID:14681479
- Syp: (TS28, western) PMID:34799629
- Grm3: (TS22, RNA in situ) PMID:17953485; (TS22, RNA in situ) PMID:14681479
- Slc27a4: (TS22, RNA in situ) PMID:14681479
- Cmpk1: (TS22, RNA in situ) PMID:14681479
- S100a10: (TS22, RNA in situ) PMID:14681479
- Ckb: (TS22, RNA in situ) PMID:14681479
- Thoc7: (TS23, RNA in situ) PMID:21267068
- Pgam1 (phosphoglycerate mutase 1): (TS22, RNA in situ) PMID:14681479
- Alg2 (ALG2 alpha-1,3/1,6-mannosyltransferase): (TS22, RNA in situ) PMID:14681479
- Cbx5 (chromobox 5): (TS22, RNA in situ) PMID:14681479
- Gars1: (TS22, RNA in situ) PMID:14681479
- Ctnnb1: (TS22, RNA in situ) PMID:14681479; (TS23, RNA in situ) PMID:21267068
- Syt11: (TS22, RNA in situ) PMID:14681479
- Kcna1 (potassium voltage-gated channel, shaker-related subfamily, member 1): (TS22, RNA in situ) PMID:9671659; (TS25, RNA in situ) PMID:9671659
- Pde1b: (TS22, RNA in situ) PMID:14681479; (TS22, RNA in situ) PMID:17953485
- Pip4k2a: (TS28, RNA in situ) PMID:15018809
- Homer1 (homer scaffolding protein 1): (TS22, RNA in situ) PMID:14681479
- Pcdh17: (TS22, RNA in situ) PMID:14681479
- Gnai2: (TS22, RNA in situ) PMID:14681479
- Cdk5: (TS22, RNA in situ) PMID:14681479
- Ogdh: (TS22, RNA in situ) PMID:14681479
- Gtf3c2: (TS22, RNA in situ) PMID:14681479
- Irx3: (TS22, RNA in situ) PMID:14681479
- Got1: (TS22, RNA in situ) PMID:14681479
- Thap11: (TS23, RNA in situ) PMID:21267068
- Arnt: (TS23, RNA in situ) PMID:12502753; (TS27, RNA in situ) PMID:12502753
- Six2: (TS22, RNA in situ) PMID:14681479
- Fdft1: (TS22, RNA in situ) PMID:14681479
- Glul: (TS22, RNA in situ) PMID:14681479
- Pip4k2b: (TS28, RNA in situ) PMID:15018809
- Tmpo: (TS22, RNA in situ) PMID:14681479
- Pak4: (TS22, RNA in situ) PMID:14681479
- Calm3: (TS22, RNA in situ) PMID:14681479
- Dpm1: (TS22, RNA in situ) PMID:14681479
- Map2k2: (TS22, RNA in situ) PMID:14681479
- Nrp2: (TS26, RNA in situ) PMID:20006658
- Eps8l3: (TS22, RNA in situ) PMID:14681479
- Ntm: (TS22, RNA in situ) PMID:14681479
- Atp1a3: (TS22, RNA in situ) PMID:14681479
- Rpa2 (replication protein A2): (TS23, RNA in situ) PMID:21267068
- Gli3 (GLI-Kruppel family member GLI3): (TS22, RNA in situ) PMID:14681479
- Calm2: (TS22, RNA in situ) PMID:14681479
- Chst11: (TS22, RNA in situ) PMID:14681479
- Acadl (acyl-Coenzyme A dehydrogenase, long-chain): (TS22, RNA in situ) PMID:14681479
- Mylip: (TS22, RNA in situ) PMID:14681479
- Actr10: (TS22, RNA in situ) PMID:14681479
- Nr2f6 (nuclear receptor subfamily 2, group F, member 6): (TS22, RNA in situ) PMID:14681479
- Sars2: (TS22, RNA in situ) PMID:14681479
- Pde5a (phosphodiesterase 5A, cGMP-specific): (TS22, RNA in situ) PMID:14681479
- Rpn1: (TS22, RNA in situ) PMID:14681479
- Csrp1: (TS22, RNA in situ) PMID:14681479
- Smpd2: (TS22, RNA in situ) PMID:14681479
- Atp6v1h: (TS22, RNA in situ) PMID:14681479
- Nrip1: (TS22, RNA in situ) PMID:14681479
- Ehmt1: (TS22, RNA in situ) PMID:14681479
- Mars1: (TS22, RNA in situ) PMID:14681479
- Wnt7a: (TS23, RNA in situ) PMID:21267068; (TS22, RNA in situ) PMID:14681479; 1 more
- Gtf2h2: (TS22, RNA in situ) PMID:14681479
- Cemip2: (TS22, RNA in situ) PMID:14681479; (TS22, RNA in situ) PMID:17953485
- Anln: (TS23, RNA in situ) PMID:21267068
- Prdx3: (TS22, RNA in situ) PMID:14681479
- Tnrc6a: (TS22, RNA in situ) PMID:14681479
- Tubb4a: (TS22, RNA in situ) PMID:14681479
- Kit: (TS28, RNA in situ) PMID:1811937
- Marcksl1: (TS22, RNA in situ) PMID:14681479
- Taf3 (TATA-box binding protein associated factor 3): (TS22, RNA in situ) PMID:14681479
- Pnck: (TS22, RNA in situ) PMID:17953485; (TS22, RNA in situ) PMID:14681479; 2 more
- Cox6b1: (TS22, RNA in situ) PMID:14681479
- Sparc: (TS27, immunohistochemistry) PMID:18366138
- Plcb1: (TS22, RNA in situ) PMID:14681479
- Scrt1: (TS28, RNA in situ) PMID:16773660; (TS27, RNA in situ) PMID:16773660
- Dlx5: (TS22, RNA in situ) PMID:14681479
- Lss (lanosterol synthase): (TS22, RNA in situ) PMID:14681479
- Cdh11: (TS22, RNA in situ) PMID:14681479
- Slitrk5 (SLIT and NTRK-like family, member 5): (TS26, RNA in situ) PMID:19924824
- Ezr: (TS22, RNA in situ) PMID:14681479
- Fyn: (TS22, RNA in situ) PMID:14681479
- Cox6b2 (cytochrome c oxidase subunit 6B2): (TS22, RNA in situ) PMID:14681479
- Cdc42: (TS23, RNA in situ) PMID:21267068
- Nsd2: (TS22, RNA in situ) PMID:14681479
- Ndrg2: (TS22, RNA in situ) PMID:14681479
- Nrcam: (TS22, RNA in situ) PMID:14681479
- Farsb: (TS22, RNA in situ) PMID:14681479
- Efnb1: (TS22, RNA in situ) PMID:14681479
- Pttg1ip: (TS22, RNA in situ) PMID:14681479
- Gbgt1: (TS22, RNA in situ) PMID:14681479
- Zfp358: (TS22, RNA in situ) PMID:14681479
- Hmga1 (high mobility group AT-hook 1): (TS23, RNA in situ) PMID:21267068
- Mthfs: (TS22, RNA in situ) PMID:14681479
- Dtx1: (TS22, RNA in situ) PMID:17953485; (TS22, RNA in situ) PMID:14681479
- St6gal1: (TS22, RNA in situ) PMID:14681479
- Wapl: (TS22, RNA in situ) PMID:14681479
- Sv2c: (TS22, RNA in situ) PMID:14681479
- Foxm1: (TS22, RNA in situ) PMID:14681479
- Apc2: (TS23, RNA in situ) PMID:21267068
- Adcy7: (TS22, RNA in situ) PMID:14681479
- Parvb: (TS22, RNA in situ) PMID:14681479
- Dars1: (TS22, RNA in situ) PMID:14681479
- Cs: (TS22, RNA in situ) PMID:14681479
- Snap47 (synaptosomal-associated protein, 47): (TS28, western) PMID:16621800; (TS28, immunohistochemistry) PMID:16621800
- Polr2g: (TS22, RNA in situ) PMID:14681479
- Stag1: (TS22, RNA in situ) PMID:14681479
- Pla2g5: (TS22, RNA in situ) PMID:14681479
- Hpgds: (TS22, RNA in situ) PMID:14681479
- Vdac2: (TS22, RNA in situ) PMID:14681479
- Ext2: (TS22, RNA in situ) PMID:14681479
- Pygo2: (TS23, RNA in situ) PMID:21267068
- Crabp1: (TS22, RNA in situ) PMID:14681479
- Scrt2 (scratch family zinc finger 2): (TS28, RNA in situ) PMID:16773660; (TS27, RNA in situ) PMID:16773660
- Naa15: (TS27, RNA in situ) PMID:11297529
- Nfix: (TS22, RNA in situ) PMID:14681479
- Gpx8: (TS22, RNA in situ) PMID:14681479
- Ca2: (TS22, RNA in situ) PMID:14681479
- Cntn1: (TS22, RNA in situ) PMID:14681479
- Fzd1 (frizzled class receptor 1): (TS22, RNA in situ) PMID:14681479; (TS23, RNA in situ) PMID:21267068
- Shroom1: (TS22, RNA in situ) PMID:14681479
- Elmo3: (TS25, RNA in situ) PMID:31521773; (TS28, RNA in situ) PMID:31521773
- Ndufs2: (TS22, RNA in situ) PMID:14681479
- Plpp3: (TS22, RNA in situ) PMID:14681479
- Ftcd: (TS22, RNA in situ) PMID:14681479
- Pkm (pyruvate kinase, muscle): (TS22, RNA in situ) PMID:17626619; (TS22, RNA in situ) PMID:14681479
- Impa2: (TS22, RNA in situ) PMID:14681479
- Ppp4c: (TS23, RNA in situ) PMID:21267068
- Nek7: (TS22, RNA in situ) PMID:14681479; (TS28, RNA in situ) PMID:11744387
- Pnpla6 (patatin-like phospholipase domain containing 6): (TS28, RNA in situ) PMID:10640712
- Atp2b3: (TS22, RNA in situ) PMID:14681479
- Lhx5: (TS22, RNA in situ) PMID:37298722; (TS22, RNA in situ) PMID:17953485; 1 more
- Mecom: (TS22, RNA in situ) PMID:14681479
- Tcf12: (TS22, RNA in situ) PMID:14681479
- Cdk2: (TS22, RNA in situ) PMID:14681479
- Chst15: (TS22, RNA in situ) PMID:14681479
- Nos3: (TS22, RNA in situ) PMID:14681479
- Gabrb2: (TS22, RNA in situ) PMID:14681479; (TS22, RNA in situ) PMID:17953485
- Pgrmc1: (TS22, RNA in situ) PMID:14681479
- Slc1a2: (TS28, RNA in situ) PMID:8601800; (TS25, RNA in situ) PMID:8601800; 3 more
- Cnih1: (TS22, RNA in situ) PMID:14681479
- Slc30a1: (TS22, RNA in situ) PMID:14681479
- Lix1: (TS22, RNA in situ) PMID:12638132; (TS22, RNA in situ) PMID:14681479
- Hipk2: (TS22, RNA in situ) PMID:14681479
- Gpr26: (TS28, RNA in situ) PMID:17363172
- Bdp1: (TS22, RNA in situ) PMID:14681479
- Tst: (TS22, RNA in situ) PMID:14681479
- Kmt2d: (TS22, RNA in situ) PMID:14681479
- Polr3h (polymerase (RNA) III (DNA directed) polypeptide H): (TS22, RNA in situ) PMID:14681479
- Mgst1: (TS22, RNA in situ) PMID:14681479
- Recql4: (TS22, RNA in situ) PMID:14681479
- Wnt3a (WNT family member 3A): (TS23, RNA in situ) PMID:21267068; (TS22, RNA in situ) PMID:14681479; 1 more
- Ca15: (TS22, RNA in situ) PMID:17626619; (TS22, RNA in situ) PMID:14681479
- Adsl: (TS22, RNA in situ) PMID:14681479
- Apbb1 (amyloid beta precursor protein binding family B member 1): (TS22, RNA in situ) PMID:14681479
- Aff3: (TS26, RNA in situ) PMID:12079280
- Efnb2: (TS23, RNA in situ) PMID:21267068
- Sgo1: (TS22, RNA in situ) PMID:14681479
- Mpl: (TS27, immunohistochemistry) PMID:20667107; (TS28, immunohistochemistry) PMID:20667107; 1 more
- Hmgcs1: (TS22, RNA in situ) PMID:14681479
- Elovl5: (TS22, RNA in situ) PMID:14681479
- Ahcy: (TS22, RNA in situ) PMID:14681479
- Cpt2: (TS22, RNA in situ) PMID:14681479
- Ndst3: (TS22, RNA in situ) PMID:14681479
- Gstm5: (TS22, RNA in situ) PMID:14681479
- Ip6k2: (TS22, RNA in situ) PMID:14681479
- Foxj2: (TS22, RNA in situ) PMID:14681479
- Pcp4: (TS22, RNA in situ) PMID:14681479
- Dlk1: (TS22, RNA in situ) PMID:14681479
- Col6a1: (TS22, RNA in situ) PMID:14681479
- L1cam: (TS22, RNA in situ) PMID:14681479
- Kat6b: (TS25, RNA in situ) PMID:10821753; (TS24, RNA in situ) PMID:10821753; 1 more
- Gsk3b: (TS23, RNA in situ) PMID:21267068
- Adcy8: (TS22, RNA in situ) PMID:17953485; (TS22, RNA in situ) PMID:14681479
- Fzd4: (TS23, RNA in situ) PMID:21267068; (TS22, RNA in situ) PMID:14681479
- Mef2a (myocyte enhancer factor 2A): (TS28, immunohistochemistry) PMID:9013788
- Atp6v0c: (TS22, RNA in situ) PMID:14681479
- Dlx3: (TS22, RNA in situ) PMID:14681479
- Polr2l: (TS22, RNA in situ) PMID:14681479
- Nfs1: (TS22, RNA in situ) PMID:14681479
- Inppl1: (TS22, RNA in situ) PMID:14681479
- Rack1: (TS26, RNA in situ) PMID:16414032
- Spcs2: (TS22, RNA in situ) PMID:14681479
- Prkaca: (TS22, RNA in situ) PMID:14681479
- Pde4d: (TS22, RNA in situ) PMID:14681479
- Cbr1: (TS22, RNA in situ) PMID:14681479
- mt-Co3: (TS22, RNA in situ) PMID:14681479
- Fhl1 (four and a half LIM domains 1): (TS22, RNA in situ) PMID:14681479
- Pld1: (TS22, RNA in situ) PMID:14681479
- Pigf: (TS22, RNA in situ) PMID:14681479
- Ndufa9: (TS22, RNA in situ) PMID:14681479
- Lhx4: (TS22, RNA in situ) PMID:14681479
- Mansc1: (TS22, RNA in situ) PMID:14681479
- Ndufb10: (TS22, RNA in situ) PMID:14681479
- Mir9-2hg: (TS22, RNA in situ) PMID:14681479
- Ghitm: (TS22, RNA in situ) PMID:14681479
- Kcnh2: (TS28, RNA in situ) PMID:14643686
- Gpr101: (TS22, RNA in situ) PMID:14681479
- Memo1: (TS22, RNA in situ) PMID:14681479
- Rrm2b: (TS22, RNA in situ) PMID:14681479
- Abat: (TS22, RNA in situ) PMID:14681479
- Paxbp1: (TS22, RNA in situ) PMID:14681479
- Stil: (TS22, RNA in situ) PMID:14681479
- Galnt1: (TS22, RNA in situ) PMID:14681479
- Syt4: (TS22, RNA in situ) PMID:14681479
- Acad9 (acyl-Coenzyme A dehydrogenase family, member 9): (TS22, RNA in situ) PMID:14681479
- Aurkaip1: (TS22, RNA in situ) PMID:14681479
- Wee1: (TS23, RNA in situ) PMID:21267068
- Mapk1: (TS22, RNA in situ) PMID:14681479
- Csl: (TS22, RNA in situ) PMID:14681479
- Mafg: (TS22, RNA in situ) PMID:14681479
- Stmn3: (TS22, RNA in situ) PMID:14681479
- Nt5c2: (TS22, RNA in situ) PMID:14681479
- Prkar1b: (TS22, RNA in situ) PMID:14681479
- Calm1: (TS22, RNA in situ) PMID:14681479
- Gm20186: (TS22, RNA in situ) PMID:14681479
- Kitl: (TS22, RNA in situ) PMID:14681479
- Wnt6: (TS23, RNA in situ) PMID:21267068; (TS22, RNA in situ) PMID:14681479
- Trim25: (TS22, RNA in situ) PMID:14681479
- Mat2b: (TS22, RNA in situ) PMID:14681479
- Ryr1: (TS28, RNA in situ) PMID:10788707
- Fzd3: (TS22, RNA in situ) PMID:14681479; (TS23, RNA in situ) PMID:21267068
- Adamts1: (TS22, RNA in situ) PMID:14681479
- Sat1: (TS22, RNA in situ) PMID:14681479
- Per2: (TS22, RNA in situ) PMID:14681479
- Coxfa4l2: (TS22, RNA in situ) PMID:14681479
- Nudc: (TS22, RNA in situ) PMID:14681479
- Ngfr: (TS22, RNA in situ) PMID:14681479
- Parva: (TS22, RNA in situ) PMID:14681479
- Arnt2: (TS27, RNA in situ) PMID:12502753; (TS23, RNA in situ) PMID:12502753; 1 more
- Plcb3: (TS22, RNA in situ) PMID:14681479
- Slc67a1: (TS22, RNA in situ) PMID:14681479
- Nrp1: (TS26, RNA in situ) PMID:37298722
- Ivns1abp: (TS23, RNA in situ) PMID:21267068
- Rars1: (TS22, RNA in situ) PMID:14681479
- Cntf: (TS22, RNA in situ) PMID:17953485; (TS22, RNA in situ) PMID:14681479
- Ifngr2: (TS22, RNA in situ) PMID:14681479
- Cdk5r1: (TS22, RNA in situ) PMID:14681479
- Neurod1: (TS22, RNA in situ) PMID:14681479; (TS22, RNA in situ) PMID:17953485
- Dnaaf2: (TS23, RNA in situ) PMID:21267068
- Rtn4r (reticulon 4 receptor): (TS28, RNA in situ) PMID:14664809
- Mgat3: (TS22, RNA in situ) PMID:14681479
- Gpi1: (TS22, RNA in situ) PMID:14681479
- Chrnb2: (TS22, RNA in situ) PMID:14681479
- Foxe3: (TS22, RNA in situ) PMID:14681479
- Cux1: (TS22, RNA in situ) PMID:14681479
- Kpna2: (TS22, RNA in situ) PMID:14681479
- Gbe1: (TS22, RNA in situ) PMID:14681479
- Btrc (beta-transducin repeat containing protein): (TS23, RNA in situ) PMID:21267068
- Smad1 (SMAD family member 1): (TS22, RNA in situ) PMID:14681479
- Fth1: (TS22, RNA in situ) PMID:14681479
- Ndufa10: (TS22, RNA in situ) PMID:14681479
- Cdk11b (cyclin dependent kinase 11B): (TS22, RNA in situ) PMID:14681479
- Csnk1d: (TS23, RNA in situ) PMID:21267068
- Pcsk1n: (TS22, RNA in situ) PMID:14681479
- Vim (vimentin): (TS22, RNA in situ) PMID:14681479
- Kif5b: (TS22, RNA in situ) PMID:14681479
- Sdhc: (TS22, RNA in situ) PMID:14681479
- Mageh1: (TS22, RNA in situ) PMID:14681479
- Ywhag (tyrosine 3-monooxygenase/tryptophan 5-monooxygenase activation protein, gamma polypeptide): (TS22, RNA in situ) PMID:14681479
- Pde3a: (TS22, RNA in situ) PMID:14681479
- Bub1: (TS22, RNA in situ) PMID:14681479
- Eva1c: (TS22, RNA in situ) PMID:14681479
- Gstp1: (TS22, RNA in situ) PMID:14681479
- Atp5f1c: (TS22, RNA in situ) PMID:14681479
- Pigs: (TS22, RNA in situ) PMID:14681479
- Pip5k1c: (TS28, RNA in situ) PMID:15018809; (TS22, RNA in situ) PMID:14681479
- Th: (TS22, RNA in situ) PMID:14681479
- Bub1b: (TS22, RNA in situ) PMID:14681479
- Wt1: (TS22, RNA in situ) PMID:14681479
- Dmrta2 (doublesex and mab-3 related transcription factor like family A2): (TS22, RNA in situ) PMID:14681479
- Ncoa6: (TS22, RNA in situ) PMID:14681479
- Cox4i1: (TS22, RNA in situ) PMID:14681479
- Efna3: (TS22, RNA in situ) PMID:14681479
- Acaca: (TS23, RNA in situ) PMID:21267068; (TS22, RNA in situ) PMID:14681479
- Nudt2: (TS22, RNA in situ) PMID:14681479
- Cyp3a11: (TS22, RNA in situ) PMID:14681479
- Dusp7: (TS22, RNA in situ) PMID:14681479
- Galnt12: (TS22, RNA in situ) PMID:14681479
- Minpp1: (TS22, RNA in situ) PMID:14681479
- Rad21: (TS22, RNA in situ) PMID:14681479
- Hars1: (TS22, RNA in situ) PMID:14681479
- Nt5c3: (TS22, RNA in situ) PMID:14681479
- Npnt: (TS23, RNA in situ) PMID:21267068
- Ube3c: (TS22, RNA in situ) PMID:14681479
- Nsf: (TS22, RNA in situ) PMID:14681479
- Zfp423: (TS22, RNA in situ) PMID:14681479; (TS22, RNA in situ) PMID:17953485
- Gpx1 (glutathione peroxidase 1): (TS22, RNA in situ) PMID:14681479
- Gyg1: (TS22, RNA in situ) PMID:14681479
- Tfap2d: (TS28, RNA in situ) PMID:21858141; (TS28, immunohistochemistry) PMID:21858141; 1 more
- Srgap2: (TS22, RNA in situ) PMID:19137586; (TS27, RNA in situ) PMID:19137586; 1 more
- Cad: (TS22, RNA in situ) PMID:14681479
- Trib2: (TS22, RNA in situ) PMID:14681479
- Hip1r: (TS25, RNA in situ) PMID:24712472; (TS23, RNA in situ) PMID:24712472
- Trp53inp1: (TS22, RNA in situ) PMID:14681479
- Impdh2: (TS22, RNA in situ) PMID:14681479
- Cask (calcium/calmodulin dependent serine protein kinase): (TS22, RNA in situ) PMID:14681479
- Syt10 (synaptotagmin X): (TS22, RNA in situ) PMID:14681479
- Lztr1: (TS22, RNA in situ) PMID:14681479
- H2bc4: (TS22, RNA in situ) PMID:14681479
- Alg8: (TS22, RNA in situ) PMID:14681479
- Coxfa4: (TS22, RNA in situ) PMID:14681479
- Pcdha: (TS22, RNA in situ) PMID:14681479
- Por: (TS22, RNA in situ) PMID:14681479
- Kcnip4: (TS28, RNA in situ) PMID:16112838; (TS28, RT-PCR) PMID:16112838
- Phb2: (TS22, RNA in situ) PMID:14681479
- Gad1: (TS26, RNA in situ) PMID:22627282; (TS26, RNA in situ) PMID:37298722; 1 more
- Syncrip: (TS22, RNA in situ) PMID:14681479
- Prkca: (TS22, RNA in situ) PMID:14681479
- Pde2a (phosphodiesterase 2A, cGMP-stimulated): (TS22, RNA in situ) PMID:14681479
- Sorcs3: (TS22, RNA in situ) PMID:24715575; (TS27, RNA in situ) PMID:24715575
- Pld4: (TS28, RNA in situ) PMID:21085684
- Csnk2a1: (TS22, RNA in situ) PMID:14681479; (TS23, RNA in situ) PMID:21267068
- Gnpat: (TS22, RNA in situ) PMID:14681479
- Aldh18a1 (aldehyde dehydrogenase 18 family, member A1): (TS22, RNA in situ) PMID:14681479
- Cnr1: (TS22, RNA in situ) PMID:14681479
- Efnb3: (TS22, RNA in situ) PMID:14681479; (TS22, RNA in situ) PMID:17953485
- Pnliprp1: (TS22, RNA in situ) PMID:14681479
- Notch3: (TS22, RNA in situ) PMID:14681479
- Mdh1: (TS22, RNA in situ) PMID:14681479
- Fgf1: (TS23, RNA in situ) PMID:15080504
- Ppt1: (TS22, RNA in situ) PMID:14681479
- Pi4ka: (TS22, RNA in situ) PMID:14681479
- Tmem50b: (TS22, RNA in situ) PMID:14681479
- Mdh2: (TS22, RNA in situ) PMID:14681479
- Sema4f: (TS28, RNA in situ) PMID:21945643; (TS27, RNA in situ) PMID:21945643; 3 more
- En1: (TS25, RNA in situ) PMID:20181585; (TS22, RNA in situ) PMID:14681479; 6 more
- Polr2i: (TS22, RNA in situ) PMID:14681479
- Cntn2: (TS25, immunohistochemistry) PMID:8089271; (TS24, immunohistochemistry) PMID:8089271; 1 more
- Aldh4a1: (TS22, RNA in situ) PMID:14681479
- Cry2 (cryptochrome circadian regulator 2): (TS22, RNA in situ) PMID:14681479
- Plcz1 (phospholipase C, zeta 1): (TS22, RNA in situ) PMID:14681479
- Cnot1: (TS22, RNA in situ) PMID:14681479
- Prmt8: (TS28, immunohistochemistry) PMID:19576965; (TS28, RNA in situ) PMID:17512914
- Runx1t1: (TS22, RNA in situ) PMID:14681479
- Arg2: (TS22, RNA in situ) PMID:14681479
- Prkcz: (TS22, RNA in situ) PMID:14681479
- Fzd7: (TS23, RNA in situ) PMID:21267068; (TS22, RNA in situ) PMID:14681479
- Wnt8a: (TS22, RNA in situ) PMID:14681479; (TS23, RNA in situ) PMID:21267068
- Gtf2e1: (TS22, RNA in situ) PMID:14681479
- Cdo1: (TS22, RNA in situ) PMID:14681479
- Lars1: (TS22, RNA in situ) PMID:14681479
- Anp32a: (TS22, RNA in situ) PMID:14681479
- Sema6a: (TS26, RNA in situ) PMID:9204478
- Slc27a3: (TS22, RNA in situ) PMID:14681479
- Csnk2a2 (casein kinase 2, alpha prime polypeptide): (TS23, RNA in situ) PMID:21267068; (TS22, RNA in situ) PMID:14681479
- Spi1: (TS22, RNA in situ) PMID:14681479
- Dixdc1: (TS28, RNA in situ) PMID:15857680
- Mknk1: (TS22, RNA in situ) PMID:14681479
- Apoe: (TS22, RNA in situ) PMID:14681479
- Elf2: (TS22, RNA in situ) PMID:14681479
- Cdh20: (TS22, RNA in situ) PMID:14681479
- Fgfr1: (TS22, RNA in situ) PMID:14681479
- Psat1: (TS22, RNA in situ) PMID:14681479
- Pafah1b3: (TS22, RNA in situ) PMID:14681479; (TS22, RNA in situ) PMID:22522921
- Scd2: (TS22, RNA in situ) PMID:14681479
- Msto1: (TS22, RNA in situ) PMID:14681479
- Acot2: (TS22, RNA in situ) PMID:14681479
- Adamts5: (TS22, RNA in situ) PMID:14681479
- Dusp1 (dual specificity phosphatase 1): (TS22, RNA in situ) PMID:14681479
- Efna5: (TS22, RNA in situ) PMID:14681479; (TS26, immunohistochemistry) PMID:20738842; 3 more
- Prkaa2: (TS28, immunohistochemistry) PMID:10098881
- B830012L14Rik: (TS23, RNA in situ) PMID:21706278
- Srgap1: (TS24, RNA in situ) PMID:19137586; (TS27, RNA in situ) PMID:19137586
- Pik3ca: (TS22, RNA in situ) PMID:14681479
- Tubb2b: (TS28, RT-PCR) PMID:20466094
- Akr1a1: (TS22, RNA in situ) PMID:14681479
- Cbln1: (TS28, RNA in situ) PMID:16930405
- Otx1: (TS22, RNA in situ) PMID:17953485; (TS22, RNA in situ) PMID:14681479
- Syt7: (TS22, RNA in situ) PMID:14681479
- Smc1a: (TS22, RNA in situ) PMID:14681479
- Rrm1: (TS22, RNA in situ) PMID:14681479
- Pla2g4b: (TS22, RNA in situ) PMID:14681479
- Itpa: (TS22, RNA in situ) PMID:14681479
- Syt6: (TS22, RNA in situ) PMID:14681479; (TS22, RNA in situ) PMID:17953485
- Suv39h2: (TS22, RNA in situ) PMID:14681479
- Ppp2r1a: (TS22, RNA in situ) PMID:14681479
- Setmar: (TS22, RNA in situ) PMID:14681479
- Akna: (TS22, RNA in situ) PMID:14681479
- Npr2: (TS22, RNA in situ) PMID:14681479
- Sox9: (TS22, RNA in situ) PMID:14681479
- Gprin1: (TS27, RNA in situ) PMID:18729205; (TS25, RNA in situ) PMID:18729205; 1 more
- Bcan: (TS22, RNA in situ) PMID:14681479; (TS22, RNA in situ) PMID:17953485
- Pnp: (TS22, RNA in situ) PMID:14681479
- Galnt9: (TS22, RNA in situ) PMID:14681479
- Pdha1 (pyruvate dehydrogenase E1 alpha 1): (TS22, RNA in situ) PMID:14681479
- Slc32a1: (TS22, RNA in situ) PMID:14681479
- Ddx5: (TS22, RNA in situ) PMID:14681479
- Uqcrc1: (TS22, RNA in situ) PMID:14681479
- Cars1: (TS22, RNA in situ) PMID:14681479
- Nf2: (TS22, RNA in situ) PMID:14681479
- Pbk: (TS22, RNA in situ) PMID:14681479
- Ctps2: (TS22, RNA in situ) PMID:14681479
- Arhgap11a: (TS22, RNA in situ) PMID:14681479
- Paics: (TS22, RNA in situ) PMID:14681479
- Dpysl4: (TS22, RNA in situ) PMID:14681479
- Foxo3 (forkhead box O3): (TS22, RNA in situ) PMID:14681479
